VISTUSERTIB
Homo sapiens, DGIdb

Targets (6):
- FGFR1 (fibroblast growth factor receptor 1): JAX-CKB
- MTOR (mechanistic target of rapamycin kinase): inhibitor; ChEMBL, GuideToPharmacology, TTD
- PIK3CA (phosphatidylinositol-4,5-bisphosphate 3-kinase catalytic subunit alpha): JAX-CKB
- PTEN (phosphatase and tensin homolog): JAX-CKB
- RICTOR (RPTOR independent companion of MTOR complex 2): CIViC
- STK11 (serine/threonine kinase 11): JAX-CKB
